Organism: Homo sapiens
Source: Gene Ontology annotations
Aspect: biological process
Evidence codes: IBA biological aspect of ancestor; IC inferred by curator; IDA direct assay; IEA electronic annotation; IMP mutant phenotype; ISS sequence or structural similarity; NAS non-traceable author statement; TAS traceable author statement

Genes annotated directly (18):
- AMER1 (APC membrane recruitment protein 1): involved in, IMP PMID:17925383; IBA
- BTRC (beta-transducin repeat containing E3 ubiquitin protein ligase): involved in, IC PMID:12820959; IEA
- CCNY (cyclin Y): involved in, IDA PMID:20059949; IBA
- CDK14 (cyclin dependent kinase 14): involved in, IDA PMID:20059949
- CTNND2 (catenin delta 2): involved in, IMP PMID:25807484
- DACT1 (dishevelled binding antagonist of beta catenin 1): involved in, IMP PMID:18936100
- EMD (emerin): involved in, IMP PMID:16858403
- FAM53B (family with sequence similarity 53 member B): involved in, IMP PMID:25183871
- FZD7 (frizzled class receptor 7): involved in, IMP PMID:9707618
- GNAQ (G protein subunit alpha q): involved in, IMP PMID:20399743
- GPC3 (glypican 3): involved in, IDA PMID:14610063
- GSKIP (GSK3B interacting protein): involved in, IEA
- KREMEN1 (kringle containing transmembrane protein 1): involved in, NAS PMID:17804805
- LRRK2 (leucine rich repeat kinase 2): involved in, TAS PMID:22988876; IBA; IEA
- PPP1CA (protein phosphatase 1 catalytic subunit alpha): involved in, IC PMID:17318175
- PRKN (parkin RBR E3 ubiquitin protein ligase): involved in, TAS PMID:24115276
- RNF14 (ring finger protein 14): involved in, IDA PMID:23449499; IEA
- ZNRF3 (zinc and ring finger 3): involved in, IEA

Genes annotated directly: involved in, IBA (10):
- AMER2 (APC membrane recruitment protein 2)
- AMER3 (APC membrane recruitment protein 3)
- CCNYL1 (cyclin Y like 1)
- CCNYL1B (cyclin Y like 1B)
- CCNYL2 (cyclin Y like 2 (pseudogene))
- CCNYL3 (cyclin Y like 3 (pseudogene))
- PPP2R3A (protein phosphatase 2 regulatory subunit B''alpha)
- PTK7 (protein tyrosine kinase 7 (inactive))
- RECK (reversion inducing cysteine rich protein with kazal motifs)
- WWTR1 (WW domain containing transcription regulator 1)

Genes annotated directly: involved in, ISS; IEA (5):
FOLR1, ZNF703, OTULIN, PSEN1, DAAM2

Complexes and other annotated entities (1):
- Cyclin Y-CDK14 complex: involved in, IDA PMID:20059949

Further genes annotated to more specific terms (223):
WNT11, UBR5, CYLD, SHISA6, CSNK1A1, SMURF2, TPBG, VPS35, TLE4, FERMT1, FRMD8P1, BIRC8, TLE3, CSNK1G3, MESP1, RSPO3, DACT3, STK3, SCEL, BMAL1, SOX4, LRP4, USP46, COL1A1, TMEM131L,
MIR212, NRBP2, ADGRA2, WLS, RBMS3, DRAXIN, TPBGL, WDR48, MAD2L2, CAPRIN2, CSNK1G1, MIR1260B, APC, UBAC2, PTPRU, TBL1X, PRICKLE1, MIR203A, TLE7, OTUD5, SOX9, PLEKHA4, RSPO4, TBX18, WNT3A,
DKKL1, LATS1, JUP, KCTD1, MEST, FUZ, GLI3, VCP, PPM1N, DDIT3, APC2, NOG, TMEM278, SOX2, SMAD3, HDAC1, SFRP1, EGR1, DDX3X, TLE5, MCC, INVS, MIR199A1, RNF146, JADE1,
USP8, BICC1, SFRP2, LZTS2, CCAR2, MIR665, WNT5A, PRDM15, SEMA5A, AXIN1, MIR26A1, NHERF1, MIR145, NPHP3, NKX2-5, ILK, BAMBI, GLI1, RUVBL1, CSNK1E, DAB2, ATP6AP2, LINC00941, TCF7L2, MLLT3,
NRBP1, APP, CSNK1D, STK4, RUVBL2, PIN1, NOTUM, FRZB, FZD6, MIR183, SMAD4, SPIN4, KANK1, CTNNBIP1, LMBR1L, SDHAF2, SFRP4, CSNK1G2, IGFBP6, CAV1, RSPO1, CCDC88C, DKK1, NEK4, FRMD8,
CSNK1A1L, FGFR2, DAPK3, GPC5, IGFBP1, SOX10, AMFR, LYPD6, TRPM4, EGF, RSPO2, RNF220, TLE6, GID8, STK11, MIR29C, PTPRO, GSK3B, AXIN2, DAB2IP, MIR346, GSK3A, NPHP4, WNK1, NRARP,
TMEM88, SNAI2, TBL1XR1, MIR29B1, SFRP5, LGR6, FZD9, ADNP, LGR4, DKK2, BMP2, PPM1B, IGFBP4, IGFBP2, PFDN5, APOE, PPP2CA, ZRANB1, JRK, MIR19B1, TNKS, HECW1, PPM1A, USP47, SBNO1,
TNKS2, NKD2, DKK4, MIR1-1, CDH3, LATS2, TMEM196, TMEM64, RBX1, ZEB2, SOX17, MIR501, CDON, SCYL2, WDR20, DKK3, POU5F1, EGFR, TMEM170B, LRRK1, LGR5, UBE2B, TGFB1, CHD8, GREM1,
TMEM9, NKD1, RPS12, NPPA, WNK2, TLE1, WNK3, CTNNB1, MDK, MIR498, LINC00115, USP34, TMEM198, SOX13, HHEX, SOST, LIMD1, ZBED3, FRAT1, TLE2, NFKB1, SIAH2, XIAP

GO term: regulation of canonical Wnt signaling pathway
Any process that modulates the rate, frequency, or extent of the Wnt signaling pathway through beta-catenin, the series of molecular signals initiated by binding of a Wnt protein to a frizzled family receptor on the surface of the target cell, followed by propagation of the signal via beta-catenin, and ending with a change in transcription of target genes.
Identifier: GO:0060828
Synonyms: regulation of canonical Wnt receptor signaling pathway; regulation of canonical Wnt receptor signalling pathway; regulation of canonical Wnt-activated signaling pathway; regulation of Wnt receptor signaling pathway through beta-catenin
Parent terms: is a regulation of Wnt signaling pathway
Regulates: regulates canonical Wnt signaling pathway
Child terms with annotated genes: negative regulation of canonical Wnt signaling pathway (136); positive regulation of canonical Wnt signaling pathway (111)
